vascular smooth muscle cell, blood vasculature
Homo sapiens, Human Reference Atlas ASCT+B tables

Located in: aorta; ascending aorta; aortic arch; brachiocephalic artery; right common carotid artery; right subclavian artery; common carotid artery; external carotid artery; ascending pharyngeal artery; inferior tympanic artery; neuromeningeal trunk; hypoglossal branch of ascending pharyngeal artery
Organ: blood vasculature
References: PMID:12169487; PMID:32119400; Jain D, Chakraborty K, Shivanaikar S. Gingival Micro Circulation: Nature of Vasculature. RGUHS Journal of Dental Sciences. 2023. 15(2):1-8. doi: 10.26463/rjds.15_2_21.; https://doi.org/10.26463/rjds.15_2_21; https://doi.org/10.3171/jns.1978.49.2.0204

Gene markers (4):
- CNN1 (calponin 1)
- ACTA2 (actin alpha 2, smooth muscle)
- TAGLN (transgelin)
- MYOCD (myocardin)
